Organism: Mus musculus
Source: MSigDB 2026.2.Mm, GO biological process

Members (54):
- Abcd1 (ATP-binding cassette, sub-family D member 1)
- Abcd2 (ATP-binding cassette, sub-family D member 2)
- Acsl5 (acyl-CoA synthetase long-chain family member 5)
- Adipoq (adiponectin, C1Q and collagen domain containing)
- Agt (angiotensinogen)
- Akt2 (Akt serine/threonine kinase 2)
- Anxa1 (annexin A1)
- Apoa4 (apolipoprotein A-IV)
- Apoa5 (apolipoprotein A-V)
- Apoc2 (apolipoprotein C2)
- Avp (arginine vasopressin)
- Avpr1a (arginine vasopressin receptor 1A)
- C1qtnf2 (C1q and tumor necrosis factor related protein 2)
- Cd74 (CD74 antigen (invariant polypeptide of major histocompatibility complex, class II antigen-associated))
- Cpt1a (carnitine palmitoyltransferase 1a, liver)
- Dgat1 (diacylglycerol O-acyltransferase 1)
- Edn1 (endothelin 1)
- Edn2 (endothelin 2)
- Elovl5 (ELOVL fatty acid elongase 5)
- Fabp1 (fatty acid binding protein 1, liver)
- Gdf15 (growth differentiation factor 15)
- Ghsr (growth hormone secretagogue receptor)
- Gpihbp1 (GPI-anchored HDL-binding protein 1)
- Hnf4a (hepatic nuclear factor 4, alpha)
- Il1b (interleukin 1 beta)
- Irs1 (insulin receptor substrate 1)
- Irs2 (insulin receptor substrate 2)
- Kat2b (K(lysine) acetyltransferase 2B)
- Klhl25 (kelch-like 25)
- Lpgat1 (lysophosphatidylglycerol acyltransferase 1)
- Mapk9 (mitogen-activated protein kinase 9)
- Mid1ip1 (Mid1 interacting protein 1 (gastrulation specific G12-like (zebrafish)))
- Mlxipl (MLX interacting protein-like)
- Mlycd (malonyl-CoA decarboxylase)
- Mtln (mitoregulin)
- Nr1h2 (nuclear receptor subfamily 1, group H, member 2)
- Nr1h3 (nuclear receptor subfamily 1, group H, member 3)
- Nucb2 (nucleobindin 2)
- Obp2a (odorant binding protein 2A)
- Pla2g3 (phospholipase A2, group III)
- Pla2g4a (phospholipase A2, group IVA (cytosolic, calcium-dependent))
- Plaa (phospholipase A2, activating protein)
- Plin3 (perilipin 3)
- Plin5 (perilipin 5)
- Ppara (peroxisome proliferator activated receptor alpha)
- Ppard (peroxisome proliferator activator receptor delta)
- Pparg (peroxisome proliferator activated receptor gamma)
- Ppargc1a (peroxisome proliferative activated receptor, gamma, coactivator 1 alpha)
- Ptgs2 (prostaglandin-endoperoxide synthase 2)
- Rgn (regucalcin)
- Sirt2 (sirtuin 2)
- Slc45a3 (solute carrier family 45, member 3)
- Srebf1 (sterol regulatory element binding transcription factor 1)
- Twist1 (twist basic helix-loop-helix transcription factor 1)

Gene set: GOBP_POSITIVE_REGULATION_OF_FATTY_ACID_METABOLIC_PROCESS
positive regulation of fatty acid metabolic process
Exact source: GO:0045923
